Transcription factor: CGGBP1 (CGG triplet repeat binding protein 1)
Species: Homo sapiens
Database: ChEA3 tissue library, heart
Content: genes co-expressed with the factor in samples of this tissue

Co-expressed genes (300):
ZDHHC17, MAP3K7, CMTR2, SEPTIN10, EXOC5, STT3B, NBN, VPS54, FAM8A1, STXBP3, LRRC40, THAP12, ELMOD2, BBS10, PPP4R3A, SMIM13, POLR2M, ZNF12, RYK, WDR48, ZBED8L, ZBTB6, GNPDA2, ASNSD1, SMAD5,
ZNF770, EFCAB7, GOPC, ZMYM5, PJA2, RCBTB1, PRMT3, WASL, ATF2, WDR5B, LANCL1, ARMC1, ZBTB33, RBAK, MSANTD4, SOCS4, SEPSECS, CCDC126, EXOC1, C5orf15, ABHD13, PDIK1L, STX7, ZFR, NADK2,
FPGT, CAPN7, ARHGAP12, SIKE1, ABRAXAS2, MANEA, DCAF17, AASDH, RNF170, YME1L1, POGLUT3, ZNF518B, IFT88, RNF139, DCLRE1A, CUL2, PEX13, SACM1L, UBTD2, DCK, PALS1, ARL6, CCNT2, ARL14EP, PRPF39,
MAPK8, EPC2, IBTK, SLC30A6, SF3B1, ATP11B, DCPH1, SH3GLB1, KLHDC10, PRP4K, ZBTB26, ETNK1, ZNF542P, GORAB, SAXO6, KBTBD2, AGPS, DESI2, YIPF6, ZNF432, SPIN1, ETAA1, SLC71A1, IPO7, TTC14,
FHIP2A, AP1AR, NEDD1, ZNF84, NUP58, FCHO2, NHLRC3, KMT5B, RBM27, NUDT21, YOD1, GUF1, GMFB, CNEP1R1, CASD1, ZHX1, PRELID3B, STAG1, TRAPPC6B, STYX, TMEM106B, MBLAC2, THUMPD1, ITCH, POLR2B,
IPO8, SNRNP48, USP1, ATG5, PIK3CA, ZW10, FMR1, XPO1, TOP2B, STAM2, LYSMD3, OXR1, ZNF146, FASTKD3, UTP14C, FBXL3, COG3, CEP20, MAN1A2, MED23, TBK1, RLIG1, AZI2, CD164, OSBPL8,
DCUN1D4, LZIC, ULK2, ZNF501, SPCS3, ZFP28, PIK3R4, SUZ12, FBXO28, ATG4C, URI1, ARMCX5, TBC1D12, SCAF11, TOMM70, CNOT6, CDK19, FKTN, TSEN15, ATL2, IREB2, ZNF33A, NUFIP2, ICE1, AP5M1,
AGFG1, AEBP2, XIAP, GPBP1, ASTE1, UFL1, LRPPRC, LAMTOR3, TCF12, MAP3K2, DPY19L1, MTNAP1, KLHL9, PLEKHF2, ZSCAN26, KCTD3, NR1D2, PAN3, PMS1, VPS35, CFAP418, SLC25A46, DEK, TMEM47, EIF2A,
IARS2, TRMT13, ZFYVE16, RAD21, MARCHF6, N4BP1, ERGIC2, ZNF449, DCTN4, PIBF1, NEK1, MINDY3, KIAA1143, ACTR6, WDR35, MED7, NAA30, PURB, SS18, ZNF180, KIF5B, MTMR6, TENT2, ZBTB41, ZNF654,
PPP3R1, TPP2, TADA1, RIMOC1, MAP4K3, GCFC2, EIF5, ZFP62, SEC24B, WWC2, FAABTP, RABL3, APPBP2, SAP30L, PRORP, BLOC1S5, DHX40, FBXO34, ING3, AGGF1, IKZF5, ZFYVE9, ZNF594, MTRF1, SNX4,
FAM199X, CHIC1, FANCL, TCAIM, ZNF510, VMA21, FIGNL1, TMEM184C, NAPEPLD, CDC23, PKN2, PANK3, FOXN2, KCTD6, BAG5, NARS1, TLK1, ZMYM1, RP11-835E18.4, ZNF354A, SECISBP2L, CNOT7, LRP6, KIAA1586, MLH3,
RAD1, KBTBD7, ZBTB44, SEC22C, GNAI1, CLDND1, EXOC8, CLIC4, FAM76B, KTN1, RNF11, SLC25A40, TRIM37, RNF19A, RANBP6, C10orf88, GPATCH11, ANGEL2, AKAP11, TRNT1, TMED10, RBPJ, OTUD6B, NCBP1, ZFP2
